Disease: Parkinson's disease 1
Species: Mus musculus
Database: Rat Genome Database disease ontology annotations
Description: A late onset Parkinson's disease that has material basis in mutation in the SNCA gene, which encodes alpha-synuclein, on chromosome 4q22.1.
Identifier: DOID:0060367
Synonyms: atypical Parkinson's disease; atypical Parkinson disease; autosomal dominant Parkinson's disease; autosomal dominant Parkinson's disease 1; autosomal dominant Parkinson's disease 1, Lewy body; autosomal dominant Parkinson disease
Parent terms: is a autosomal dominant disease; is a late onset Parkinson's disease
Evidence codes: IAGP association of genotype and phenotype; ISO sequence orthology

Genes annotated directly (1):
- Snca (synuclein, alpha): IAGP from MouseDO; ISO from OMIM; ISO from ClinVar PMID:10482268
